Relations of Homo sapiens CHADL in curated interaction databases, through Pathway Commons

CHADL interacts with TRIM25 (BioGRID) [PMID 29117863].